X-linked spondyloepimetaphyseal dysplasia
Danio rerio, Alliance of Genome Resources disease annotations

A spondyloepimetaphyseal dysplasia that has material basis in hemizygous mutation in BGN on chromosome Xq28.

Identifier: DOID:0112150
Synonyms: SEMDX; SEMD, X-Linked
Parent terms: is a X-linked recessive disease; is a spondyloepimetaphyseal dysplasia
Evidence codes: IEA electronic annotation

Associated genes (2):
- bgna (biglycan a): implicated via orthology, IEA based on BGN (Hsa)
- bgnb (biglycan b): implicated via orthology, IEA based on BGN (Hsa)
